Malaria
Homo sapiens, miEAA, miRPathDB KEGG mature

microRNAs (10):
hsa-miR-1-3p hsa-miR-143-3p hsa-miR-146a-5p hsa-miR-155-5p hsa-miR-198 hsa-miR-200a-3p hsa-miR-203a-3p hsa-miR-21-5p hsa-miR-29b-3p hsa-miR-422a
